GO term: endosome to lysosome transport via multivesicular body sorting pathway
Species: Rattus norvegicus
Database: Gene Ontology annotations
Description: The directed movement of substances from endosomes to lysosomes by a pathway in which molecules are sorted into multivesicular bodies, which then fuse with the lysosome.
Identifier: GO:0032510
Synonyms: endosome to lysosome transport via MVB sorting pathway
Parent terms: is a endosome to lysosome transport; is a endosome transport via multivesicular body sorting pathway
Child terms with annotated genes: multivesicular body-lysosome fusion (2)
Aspect: biological process
Evidence codes: IBA biological aspect of ancestor; IEA electronic annotation; ISO sequence orthology; ISS sequence or structural similarity

Genes annotated directly (3):
- Mvb12a (multivesicular body subunit 12A): involved in, IBA
- Vps4b (vacuolar protein sorting 4 homolog B): involved in, ISO
- Vcp (valosin-containing protein): involved in, ISS; IEA; ISO

Genes annotated directly: involved in, IEA; ISO (4):
- AABR07028902.1
- Lyst (lysosomal trafficking regulator)
- Ubxn6 (UBX domain protein 6)
- Snx32 (sorting nexin 32)

Further genes annotated to more specific terms (2):
- Chmp3 (charged multivesicular body protein 3)
- Rufy4 (RUN and FYVE domain containing 4)
